# endocardial cushion cell development

Organism: Sus scrofa
Source: Gene Ontology annotations
Aspect: biological process
Evidence codes: IEA electronic annotation

The process whose specific outcome is the progression of an endocardial cushion cell over time, from its formation to the mature state.

Genes annotated directly (1):
- JAG1 (jagged canonical Notch ligand 1): involved in, IEA

Identifier: GO:0061444
Parent terms: is a cardiac cell development; part of endocardial cushion cell differentiation
